Organism: Homo sapiens
Source: Human Phenotype Ontology gene annotations

Genes with this phenotype in their diseases (2):
- PNPO (pyridoxamine 5'-phosphate oxidase): Pyridoxamine-5-phosphate deficiency-developmental and epileptic encephalopathy (ORPHA:79096, occasional)
- SLC25A13 (solute carrier family 25 member 13): Neonatal intrahepatic cholestasis due to citrin deficiency (ORPHA:247598, frequent)

Further genes annotated to more specific terms (8):
- ALDH18A1 (aldehyde dehydrogenase 18 family member A1)
- ARG1 (arginase 1)
- ASL (argininosuccinate lyase)
- ASS1 (argininosuccinate synthase 1)
- ATP5F1A (ATP synthase F1 subunit alpha)
- CA5A (carbonic anhydrase 5A)
- CPS1 (carbamoyl-phosphate synthase 1)
- OTC (ornithine transcarbamylase)

Phenotype: Abnormal circulating arginine concentration
Any deviation from the normal concentration of arginine in the blood circulation.
Identifier: HP:0010909
Synonyms: Abnormal arginine level; Abnormality of arginine metabolism
Parent terms: is a Abnormal circulating glutamine family amino acid concentration
Child terms with annotated genes: Hypoargininemia (8); Hyperargininemia (2)
